Disease: frontotemporal dementia 2
Species: Mus musculus
Database: Alliance of Genome Resources disease annotations
Description: A frontotemporal dementia characterized by variable phenotypic expression typically including social, behavioral, or language deterioration, rather than memory or motor deficits and the presence of TARDBP-positive inclusions that has material basis in mutation in the GRN gene on chromosome 17q21.31.
Identifier: DOID:0060672
Synonyms: frontotemporal dementia with TDP43 inclusions, GRN-related; frontotemporal lobar degeneration with ubiquitin positive inclusions; FTD2; FTD-GRN; FTD-PGRN; FTDU
Parent terms: is a autosomal dominant disease; is a autosomal recessive disease; is a frontotemporal dementia
Evidence codes: IEA electronic annotation; TAS traceable author statement

Associated genes (2):
- Grn (granulin): implicated, TAS (Grn<tm1.1Far>) PMID:25155018; TAS (Grn<tm1.1Hiok>) PMID:29382817; TAS (Grn<tm2.1Far>) PMID:29511098 | marker via orthology, IEA based on GRN (Hsa)
- Tardbp (TAR DNA binding protein): implicated via orthology, IEA based on TARDBP (Hsa) | implicated, TAS (Tg(Camk2a-Tardbp)#Ckjs) PMID:20660618
